# garem

Organism: Danio rerio
Source: FishEnrichr library GO Biological Process 2018
Set type: genes annotated to a Gene Ontology biological process

Genes (38):
btc, ccnd1, ccnd3, ccng1, ccng2, ccnjl, ccno, cdk2, cnot7, cops9, epgn, epoa, epob, fgfr2, fgfr3, fgfr4, gper1, hbegfa, hbegfb, igf1, il6st, lef1, m17, mib1, pdgfc,
pdgfd, prl, prok1, prok2, recql4, romo1, rtkn2, si:ch211-152f23, stat3, tbx1, tcf7l1a, tcf7l1b, tfap2b
